mammary sprout
Mus musculus, Alliance of Genome Resources curated wild-type expression

Identifier: EMAPA:38040
Parent terms: is a mammary gland primordium
Aspect: anatomical structure

Genes expressed here (5):
- Krt6 (keratin 6): (TS24, immunohistochemistry) PMID:19937336
- Krt8 (keratin 8): (TS23, immunohistochemistry) PMID:37919421
- Ltbp1 (latent transforming growth factor beta binding protein 1): (TS25, knock-in reporter) PMID:24262428; (TS26, knock-in reporter) PMID:24262428
- Sostdc1 (sclerostin domain containing 1): (TS25, RNA in situ) PMID:22509524
- Trp63 (transformation related protein 63): (TS23, immunohistochemistry) PMID:37919421
